Relations of Saccharomyces cerevisiae BRF1 in curated interaction databases, through Pathway Commons

BRF1 interacts with BDP1 (BioGRID) [PMID 7568218, 8662956, 16551611, 19086269, 24277937, 26055328]; CCR4 (BioGRID) [PMID 29158339]; MAF1 (BioGRID) [PMID 15590667]; NAB2 (BioGRID) [PMID 19840948, 26220998]; RPL27A (IntAct) [PMID 16429126]; SMC2 (BioGRID) [PMID 18708579]; SSA1 (IntAct) [PMID 19536198]; SSA2 (IntAct) [PMID 16429126, 19536198].
BRF1 is in a complex with BDP1 (IntAct) [PMID 14681455, 23063749].